# multinuclear osteoclast differentiation

Organism: Homo sapiens
Source: miEAA, miRPathDB GO Biological process mature

microRNAs (1):
hsa-miR-155-5p
